# Kinome_1253

Organism: Homo sapiens
Source: DSigDB
Evidence: kinase inhibitor profiling, Roche panel

Targets (2):
- AURKB (aurora kinase B): Ki 1.99526 nM
- AURKA (aurora kinase A): Ki 5.01187 nM
